# VPS9D1-AS1 (VPS9D1 antisense RNA 1)

Organism: Homo sapiens
Source: LncTarD

Positively regulated targets (4):
- CDK4 (cyclin dependent kinase 4): Hepatocellular carcinoma, RNA stability;interact with protein, cell proliferation(+);apoptosis process(-); PMID 34558987
- HMGA2 (high mobility group AT-hook 2): Non-small cell lung cancer, ceRNA(miR-532-3p), cell proliferation(+);colony formation(+);cell migration(+);cell invasion(+);apoptosis process(-); PMID 31902794
- MEF2D (myocyte enhancer factor 2D): Prostate cancer, ceRNA(miR-4739), tumorigenesis(+);cancer progression(+);cell proliferation(+);cell migration(+);cell invasion(+);apoptosis process(-); PMID 31918265
- MYC (MYC proto-oncogene, bHLH transcription factor): Prostate cancer, ceRNA(miR-184), cell proliferation(+); PMID 30132573
